microRNA set: AGCACGA
Species: Gallus gallus
Database: miEAA, miRBase Seed family mature

microRNAs (1):
gga-miR-1595-5p
